CREST syndrome
Homo sapiens, Alliance of Genome Resources disease annotations

A syndrome characterized by calcinosis, Raynaud's phenomeno, esophageal dysmotility, sclerodactyly and telangiectasia.

Identifier: DOID:0060218
Synonyms: Calcinosis, Raynaud's phenomenon, Esophageal dismobility, Sclerodactyly, Telangiectasia Syndrome; Calcinosis Raynaud Phenomenon Sclerodactyly Telangiectasia; CREST syndromes; CRST Syndrome; CRST syndromes
Parent terms: is a Raynaud disease; is a telangiectasis; is a limited scleroderma; is a calcinosis; is a syndrome; is a dyskinesia of esophagus
Evidence codes: IDA direct assay

Associated genes (2):
- CENPC (centromere protein C): implicated, IDA PMID:25220385
- FBN1 (fibrillin 1): implicated, IDA PMID:10395706
